Gene set: PMC4554827 F1
Species: Homo sapiens
Database: Enrichr library PFOCR Pathways 2023
Study: PMC4554827
Set type: genes read from a pathway figure of a published paper
Resource: https://pfocr.wikipathways.org/

Genes (13):
- BIRC5 (baculoviral IAP repeat containing 5)
- MOB1A (MOB kinase activator 1A)
- TAFAZZIN (tafazzin, phospholipid-lysophospholipid transacylase)
- AREG (amphiregulin)
- LATS2 (large tumor suppressor kinase 2)
- AMOTL2 (angiomotin like 2)
- MAP4K4 (mitogen-activated protein kinase kinase kinase kinase 4)
- MOB1B (MOB kinase activator 1B)
- CCN2 (cellular communication network factor 2)
- SAV1 (salvador family WW domain containing protein 1)
- MST1 (macrophage stimulating 1)
- LATS1 (large tumor suppressor kinase 1)
- CCN1 (cellular communication network factor 1)
